positive regulation of DNA-templated transcription, elongation
Caenorhabditis elegans, Gene Ontology annotations

Any process that activates or increases the frequency, rate or extent of transcription elongation, the extension of an RNA molecule after transcription initiation and promoter clearance by the addition of ribonucleotides catalyzed by a DNA-dependent RNA polymerase.

Identifier: GO:0032786
Synonyms: positive regulation of DNA-dependent transcription, elongation; positive regulation of transcription elongation, DNA-dependent
Parent terms: is a regulation of DNA-templated transcription elongation; is a positive regulation of DNA-templated transcription
Regulates: positively regulates DNA-templated transcription elongation
Child terms with annotated genes: positive regulation of transcription elongation by RNA polymerase II (12)
Aspect: biological process
Evidence codes: IBA biological aspect of ancestor

Genes annotated directly (3):
- ccnk-1 (Cyclin-like domain-containing protein): involved in, IBA
- cit-1.1 (Cyclin-T1.1): involved in, IBA
- cit-1.2 (Cyclin-T1.2): involved in, IBA

Further genes annotated to more specific terms (11):
- ntl-9 (CCR4-NOT transcription complex subunit 9)
- ntl-2.1 (NOT2/NOT3/NOT5 C-terminal domain-containing protein)
- ccf-1 (CCR4-NOT transcription complex subunit 7)
- cdk-12 (Cyclin-dependent kinase 12)
- ntl-4 (CCR4-NOT transcription complex subunit 4)
- let-711 (CCR4-NOT transcription complex subunit let-711)
- ntl-11 (CCR4-NOT transcription complex subunit 11;uncharacterized protein)
- ell-1 (OCEL domain-containing protein)
- gtf-2F1 (Transcription initiation factor IIF subunit alpha)
- ntl-3 (NOT2/NOT3/NOT5 C-terminal domain-containing protein;Not3 domain-containing protein)
- cdc-73 (Cell division cycle protein 73)
